alexithymia
Homo sapiens, Rat Genome Database disease ontology annotations

An agnosia that is a deficiency in understanding, processing, or describing emotions.

Identifier: DOID:0060131
Parent terms: is a agnosia
Evidence codes: IAGP association of genotype and phenotype

Genes annotated directly (2):
- SLC6A4 (solute carrier family 6 member 4): susceptibility, IAGP PMID:26609890
- ANKK1 (ankyrin repeat and kinase domain containing 1): IAGP PMID:22728571
